Organism: Candida dubliniensis CD36
Source: Gene Ontology annotations
Aspect: molecular function
Evidence codes: IEA electronic annotation

Genes annotated directly (1):
- NTG1 (bifunctional N-glycosylase/AP lyase): enables, IEA

GO term: oxidized purine nucleobase lesion DNA N-glycosylase activity
Catalysis of the removal of oxidized purine bases by cleaving the N-C1' glycosidic bond between the oxidized purine and the deoxyribose sugar. The reaction involves the formation of a covalent enzyme-substrate intermediate. Release of the enzyme and free base by a beta-elimination or a beta, gamma-elimination mechanism results in the cleavage of the DNA backbone 3' of the apurinic (AP) site.
Identifier: GO:0008534
Synonyms: oxidized purine base lesion DNA N-glycosylase activity
Parent terms: is a oxidized base lesion DNA N-glycosylase activity
Child terms with annotated genes: 8-oxo-7,8-dihydroguanine DNA N-glycosylase activity (1)
